# Aplasia/Hypoplasia of the distal phalanx of the 5th toe

Organism: Homo sapiens
Source: DisGeNET, all sources
Class: Finding

Score 0.1 to 0.3 (10):
- DPF2 (double PHD fingers 2)
- SMARCA4 (SWI/SNF related BAF chromatin remodeling complex subunit ATPase 4)
- SMARCB1 (SWI/SNF related BAF chromatin remodeling complex subunit B1)
- SMARCC2 (SWI/SNF related BAF chromatin remodeling complex subunit C2)
- SMARCE1 (SWI/SNF related BAF chromatin remodeling complex subunit E1)
- SOX4 (SRY-box transcription factor 4)
- SOX11 (SRY-box transcription factor 11)
- ARID1A (AT-rich interaction domain 1A)
- ARID1B (AT-rich interaction domain 1B)
- ARID2 (AT-rich interaction domain 2)

UMLS: C4022120
